RONICICLIB
Homo sapiens, DGIdb

Targets (26):
- CCND1 (cyclin D1): ClearityFoundationBiomarkers
- CCND2 (cyclin D2): ClearityFoundationBiomarkers
- CCND3 (cyclin D3): ClearityFoundationBiomarkers
- CCNE1 (cyclin E1): ClearityFoundationBiomarkers
- CDK1 (cyclin dependent kinase 1): inhibitor; CancerCommons, ChEMBL, GuideToPharmacology, TTD
- CDK10 (cyclin dependent kinase 10): inhibitor; ChEMBL
- CDK11B (cyclin dependent kinase 11B): inhibitor; ChEMBL
- CDK12 (cyclin dependent kinase 12): inhibitor; ChEMBL
- CDK13 (cyclin dependent kinase 13): inhibitor; ChEMBL
- CDK14 (cyclin dependent kinase 14): inhibitor; ChEMBL
- CDK15 (cyclin dependent kinase 15): inhibitor; ChEMBL
- CDK16 (cyclin dependent kinase 16): inhibitor; ChEMBL
- CDK17 (cyclin dependent kinase 17): inhibitor; ChEMBL
- CDK18 (cyclin dependent kinase 18): inhibitor; ChEMBL
- CDK19 (cyclin dependent kinase 19): inhibitor; ChEMBL
- CDK2 (cyclin dependent kinase 2): inhibitor; CancerCommons, ChEMBL, GuideToPharmacology, TTD
- CDK20 (cyclin dependent kinase 20): inhibitor; ChEMBL
- CDK3 (cyclin dependent kinase 3): inhibitor; ChEMBL
- CDK4 (cyclin dependent kinase 4): inhibitor; CancerCommons, ChEMBL, ClearityFoundationBiomarkers, TTD
- CDK5 (cyclin dependent kinase 5): inhibitor; ChEMBL
- CDK6 (cyclin dependent kinase 6): inhibitor; ChEMBL
- CDK7 (cyclin dependent kinase 7): inhibitor; ChEMBL
- CDK8 (cyclin dependent kinase 8): inhibitor; ChEMBL
- CDK9 (cyclin dependent kinase 9): inhibitor; CancerCommons, ChEMBL, TTD
- CDKN2A (cyclin dependent kinase inhibitor 2A): ClearityFoundationBiomarkers
- MYC (MYC proto-oncogene, bHLH transcription factor): ClearityFoundationBiomarkers
